PRRX1 (paired related homeobox 1)
Homo sapiens, ChEA3 tissue library, other lower GI

Content: genes co-expressed with the factor in samples of this tissue

Co-expressed genes (300):
HOXD10, FAP, EDA2R, ANTXR1, KIF26B, FOXL2NB, WNT5A, ACVR1, SRPX2, NR2F2, TEAD1, PCDHGA7, PCDHGB2, DDR2, PCDHGA9, XPOT, ZMAT3, ASAP1, TFAP2C, LRP12, MTND4P14, GPNMB, SEPTIN11, S1PR3, SETD7,
PXK, SEMA5A, LOX, HTR2B, BAG2, PCDHGB1, ALDH1L2, PHTF2, ERMP1, BACE1, MBNL2, PCDHGA11, STS, FRMD6, SLC2A10, RAI14, IRS1, LPAR1, PCDHGB7, PPM1AP1, TMEM39A, SERINC4, SPOCK1, PCDHGA4, PCDHGA2,
FNDC3A, KCND2, RECK, MOSPD1, LTBP2, SHC3, CDK2AP1, LRCH2, TPM4, PCDHGA3, PCDHGB3, DUSP7, DRAM1, RP11-730A19.9, LPCAT2, LAMA1, CALU, APBB2, SYPL2, DSEL, PCDHGA12, MINAR1, PWWP3B, GPR137B, SNAI2,
SOCS5, SCN8A, TIMP2, C14orf132, AC012065.5, PDE7B, CSMD2, KDELR3, VAX2, ZKSCAN8, NALF1, CLMP, COX7CP1, RND3, ADAM12, MTMR2, PDGFC, FBXL7, PLBD2, MKX, BICC1, MSANTD3, GOLGA7, GJA3, TGFBI,
EHD3, F2R, C1QTNF7, SPIRE1, CREB3L2, PRKCA, SPART, RAB23, PCDHGB5, TRAM2, PDGFRB, RHBDD1, SRP68P3, KCTD7, FBLN5, NT5E, PDCD1LG2, DCBLD2, MAMLD1, SYT11, ADRA1D, ITGAV, PEAR1, PSD3, THBS2,
VEGFC, WASF3, BDKRB2, OXTR, DKK3, TSLIG3A, RP11-589M4.4, FGF7, TNFRSF19, PRNP, TBX3, MASP1, WNK1, RP5-878I13.2, MYO5A, SPOCD1, RP11-111F5.2, RBFOX2, FAM171B, LATS2, CYP2F2P, MAGOH3P, LOXL2, DYRK3, VGLL3,
NIPAL2, FOXJ2, RP11-792A8.3, FADS2, AXL, LINC02693, CUX1, ANKRD28, TRIM5, C21orf140, HCN2, MTATP6P11, CALD1, MMGT1, SLC7A11, MMP2, TMEM26, SH3PXD2A, NSMAF, KLF17P2, EGFR, RP5-1142J19.2, MAP1LC3B, ZNF281, HTR1B,
OTULINL, UBASH3B, NID1, INSYN2B, PCYOX1, PHF21A, ATP2B4, PLPPR4, AHRR, SLC39A6, CD109, TWSG1, ATMIN, CUL4B, DCBLD1, UBQLN2, GPR176, TSPAN5, STX2, ZNF516, ULBP2, C11orf87, RP11-72M10.4, FKBP14, AC000078.5,
IKBIP, ADAM9, PARVA, GS1-184P14.2, CTD-2010I16.1, RP11-310H4.6, RNF182, SPMAP2L, DCTN4, SLC16A2, FAM43A, PPP2R3A, CAP2, GABRA5, RBM24, SEC24D, RPLP1P13, SGIP1, OLFML2A, BEND6, FMN2, AC074338.4, RP11-339B21.8, GBE1, ZEB1,
TAF9B, PRR16, PCDHGA10, RASL11B, NID2, NETO1, HS3ST3A1, RHOQ, FGF2, HACD4, SPATA31H1, EVC, ADAMTS12, COG6, TMEM185B, TPP1, DZIP1, USP46, PXDN, MED1, UST, KCTD10, AC005154.8, RP4-614C10.1, PDGFD,
PCDHGA1, ELOVL5, CTA-253N17.1, MDFIC, KLF7, ATXN1, RP11-269G24.7, YWHAQP6, TNRC6A, SHANK1, CLIC4, TSHZ3, ANGPT1, CDH13, EPAS1, MICU3, GLIS1, RP3-389A20.5, MYOF, SEC31A, CSRNP2, KLHL29, SERINC3, CD44, EIF2AK4,
RP11-468H14.1, RP11-598P20.3, DIPK1A, GATAD2B, DAB2, RIMBP3, TULP3, RP11-100G15.7, VAT1L, COPS8, PRRG1, CLIP4, RBMS1, QPCT, IRX2, CDK19, DPY19L2P5, TPST1, JAZF1, PATL1, UBLCP1, RANBP9, PLSCR4, ST6GALNAC4P1, MID2
